# Macular Degeneration

Organism: Homo sapiens
Source: Harmonizome dataset CTD Gene-Disease Associations
Set type: disease
Association: gene-disease associations by manual literature curation
Measurement: association by literature curation

A retinal degeneration characterized by gradual deterioration of light-sensing cells in the tissues at the back of the eye; symptoms include vision loss. (Human Disease Ontology, DOID_4448)

Genes (18):
- CFH (complement factor H)
- C3 (complement C3)
- C9 (complement C9)
- ARMS2 (age-related maculopathy susceptibility 2)
- C1QTNF5 (C1q and TNF related 5)
- TLR4 (toll like receptor 4)
- SQSTM1 (sequestosome 1)
- RPGR (retinitis pigmentosa GTPase regulator)
- NMNAT1 (nicotinamide nucleotide adenylyltransferase 1)
- ABCA4 (ATP binding cassette subfamily A member 4)
- VEGFA (vascular endothelial growth factor A)
- APOE (apolipoprotein E)
- TNFRSF10A (TNF receptor superfamily member 10a)
- ERCC6 (ERCC excision repair 6, chromatin remodeling factor)
- CFB (complement factor B)
- CFI (complement factor I)
- C2 (complement C2)
- RPE65 (retinoid isomerohydrolase RPE65)

Link: http://ctdbase.org/detail.go?type=disease&acc=MESH:D008268
